Organism: Bos taurus
Source: Gene Ontology annotations
Aspect: molecular function
Evidence codes: IEA electronic annotation

Genes annotated directly (1):
- KATNB1 (katanin regulatory subunit B1): enables, IEA

Further genes annotated to more specific terms (11):
- BAG1 (BAG cochaperone 1)
- BAG2 (BAG cochaperone 2)
- BAG3 (BAG cochaperone 3)
- BAG5 (BAG cochaperone 5)
- GRPEL1 (GrpE like 1, mitochondrial)
- GRPEL2 (GrpE like 2, mitochondrial)
- HSPA4 (heat shock protein family A (Hsp70) member 4)
- HSPH1 (heat shock protein family H (Hsp110) member 1)
- HYOU1 (hypoxia up-regulated 1)
- LOC615521 (GrpE-like 2, mitochondrial-like)
- SIL1 (SIL1 nucleotide exchange factor)

GO term: ATPase regulator activity
Binds to and modulates the activity of an ATP hydrolysis activity.
Identifier: GO:0060590
Synonyms: ATP hydrolysis regulator activity
Parent terms: is a nucleoside-triphosphatase regulator activity
Child terms with annotated genes: adenyl-nucleotide exchange factor activity (11)
